Disease: lethal congenital contracture syndrome 8
Species: Caenorhabditis elegans
Database: Alliance of Genome Resources disease annotations
Description: A lethal congenital contracture syndrome characterized by congenital distal joint contractures, reduced fetal movements, and severe motor paralysis leading to death early in the neonatal period that has material basis in homozygous or compound heterozygous mutation in the ADCY6 gene on chromosome 12q13.
Identifier: DOID:0061264
Synonyms: ADCY6-RELATED CONDITION; LCCS8
Parent terms: is a lethal congenital contracture syndrome
Evidence codes: IEA electronic annotation

Associated genes (1):
- acy-4 (adenylate cyclase): implicated via orthology, IEA based on ADCY6 (Hsa)
